Organism: Homo sapiens
Source: Rat Genome Database disease ontology annotations
Evidence codes: EXP inferred from experiment

Genes annotated directly (3):
- CD40 (CD40 molecule): EXP from CTD
- AICDA (activation induced cytidine deaminase): EXP from CTD
- UNG (uracil DNA glycosylase): EXP from CTD

Further genes annotated to more specific terms (1):
CD40LG

Disease: hyper IgM syndrome
A hyperimmunoglobin syndrome that is characterized by an immune system that fails to produce normal levels of the antibodies IgA, IgG and IgE but can produce normal or elevated levels of IgM.
Identifier: DOID:0080544
Synonyms: HIGM; hyper-IgM immunodeficiency syndrome; hyper-IgM immunodeficiency syndromes; hyper-IgM syndromes; immunodeficiency with hyper-IgM; immunodeficiency with hyper-IgM syndrome
Parent terms: is a hyperimmunoglobulin syndrome
Child terms with annotated genes: immunodeficiency with hyper IgM type 3 (1); immunodeficiency with hyper-IgM type 2 (1); immunodeficiency with hyper IgM type 5 (1); X-linked hyper IgM syndrome (1)
